Organism: Homo sapiens
Source: miEAA, TAM Function precursor

microRNAs (8):
hsa-mir-135a-1, hsa-mir-135a-2, hsa-mir-135b, hsa-mir-143, hsa-mir-17, hsa-mir-20a, hsa-mir-221, hsa-mir-222

microRNA set: Myogensis
